negative regulation of granulocyte differentiation
Rattus norvegicus, Gene Ontology annotations

Any process that stops, prevents, or reduces the frequency, rate or extent of granulocyte differentiation.

Identifier: GO:0030853
Synonyms: down regulation of granulocyte differentiation; down-regulation of granulocyte differentiation; downregulation of granulocyte differentiation
Parent terms: is a negative regulation of myeloid leukocyte differentiation; is a regulation of granulocyte differentiation
Regulates: negatively regulates granulocyte differentiation
Child terms with annotated genes: negative regulation of neutrophil differentiation (2)
Aspect: biological process
Evidence codes: IEA electronic annotation; ISO sequence orthology; ISS sequence or structural similarity

Genes annotated directly (5):
- Inpp5d (inositol polyphosphate-5-phosphatase D): acts upstream of or within, ISO
- Ceacam1 (CEA cell adhesion molecule 1): involved in, ISS; ISO
- Rara (retinoic acid receptor, alpha): involved in, IEA; ISO
- Zbtb46 (zinc finger and BTB domain containing 46): acts upstream of or within, ISO
- Cul4a (cullin 4A): acts upstream of or within, ISO

Genes annotated directly: involved in, ISO (4):
- Adipoq (adiponectin, C1Q and collagen domain containing)
- C1qc (complement C1q C chain)
- Prdm16 (PR/SET domain 16)
- Runx1 (RUNX family transcription factor 1)

Further genes annotated to more specific terms (1):
Trib1
